# histone H4 acetylation (GO:0043967)

Organism: Danio rerio
Source: FishEnrichr library GO Biological Process 2018
Set type: genes annotated to a Gene Ontology biological process

Genes (16):
brca2, dmap1, elp4, hat1, kansl2, kansl3, meaf6, morf4l1, msl1a, msl1b, msl2a, msl2b, myod1, phf20a, phf20b, tada3l
